TG(18:3(9Z,12Z,15Z)/18:0/22:5(7Z,10Z,13Z,16Z,19Z))
Homo sapiens, Harmonizome dataset HMDB Metabolites of Enzymes

Link: http://www.hmdb.ca/metabolites/HMDB55173
Set type: metabolite
Association: protein-metabolite associations by manual literature curation
Measurement: association by literature curation

Genes (34):
PNLIPRP2, PNLIPRP1, CPT1B, PLB1, PNLIP, CPT1A, LIPC, CEL, MOGAT1, P4HB, APOC3, DGAT2, APOA5, APOB, MOGAT2, CPT2, SLC27A1, DGAT1, LIPF, APOA1, CES1, LIPG, APOE, CD36, PNPLA3,
LIPA, MTTP, LPL, APOA4, PNPLA4, CETP, MOGAT3, MGLL, LIPE
